Organism: Homo sapiens
Source: Harmonizome dataset CTD Gene-Chemical Interactions
Set type: chemical
Association: gene-chemical associations by manual literature curation
Measurement: association by literature curation

Genes (133):
ABCA8 ABCC2 ACTA2 AKR7A3 AKT1 ALB ATP5F1B AURKB BAK1 BAX BBC3 BCL2 BCL2L1 BIRC5 BNIP3L CASP3 CASP7 CASP9 CAT CCNB1 CCND1 CDC25C CDK1 CDKN1A CLU
CMPK1 CNN3 CXCL8 CYCS CYP19A1 CYP1A1 CYP1A2 CYP2C9 CYP2E1 CYP3A4 CYP3A5 DFFA EEF1D EGFR EIF3A ELK1 ENDOG EPAS1 F3 FGF8 FOS GCLC GFAP GGT1 GJA1
GLI3 GLUL GSK3B GSTA5 GSTM1 GSTO1 GSTP1 HAVCR1 HDAC3 HGF HMOX1 HNF4A HNRNPF HNRNPK HSD3B1 HSPA1A HSPA5 HSPB1 IGF1R IGFBP1 IL1B IL6 JUN MAP2K1 MAP2K2
MAPK1 MAPK14 MAPK3 MAPK8 MAPK9 MBP MET MMP9 MOG MT1A MT2A MTOR NEFH NFE2L2 NFKBIA NOS2 NPM1 NQO1 OAT ODC1 PARP1 PCK1 PDHB PDK1 PHB1
PIK3CA PLIN3 PPARG PRDX6 PTEN PTGS2 RANBP1 RELA RPS6 SDHA SERPINB2 SHH SLC1A2 SLC1A3 SLC22A11 SLC22A2 SLC22A20P SLC22A6 SLC22A7 SLC22A8 SLC22A9 SLCO1A2 SPP1 SRC SRSF1
TIMP1 TNF TOP2A TP53 TSC2 VCP VEGFA VIM

Gene list: ochratoxin A
A phenylalanine derivative resulting from the formal condensation of the amino group of L-phenylalanine with the carboxy group of (3R)-5-chloro-8-hydroxy-3-methyl-1-oxo-3,4-dihydro-1H-2-benzopyran-7-carboxylic acid. It is among the most widely occurring food-contaminating mycotoxins, produced by Aspergillus ochraceus, Aspergillus carbonarius and Penicillium verrucosum. (Chemical Entities of Biological Interest Ontology, CHEBI_7719)
Link: http://ctdbase.org/detail.go?type=chem&acc=C025589
